# Carcinoma, Renal Cell, Chromophobe

Organism: Homo sapiens
Source: miEAA, HMDD precursor

microRNAs (4):
hsa-mir-191, hsa-mir-19a, hsa-mir-210, hsa-mir-425
